Set: procollagen-proline 4-dioxygenase activity (GO:0004656)
Species: Caenorhabditis elegans
Database: WormEnrichr library Coexpression Predicted GO Molecular Function 2018
Set type: genes predicted for the term from their co-expression with genes already linked to it

Genes (110):
gly-5, zmp-2, inx-13, pfn-3, T06A4.3, ptc-3, haf-9, crt-1, pat-6, Y39G8B.1, C33F10.12, AC3.5, atgp-1, haf-4, W09D10.5, nstp-3, acn-1, suro-1, Y73E7A.8, rrc-1, pan-1, pdi-2, rol-3, C05C8.7, bre-1,
egl-15, fut-8, grh-1, F35H10.10, eps-8, F11E6.8, Y71G12B.17, lrp-1, lgc-27, moe-3, acox-1.2, T12E12.6, T06A4.1, gly-8, unc-82, F47B7.2, set-30, Y18H1A.9, gon-1, nhx-8, mlt-11, sulp-3, inx-5, alh-3, lin-17,
hsp-3, sdha-1, ugt-65, chw-1, bus-8, hex-2, cdf-2, K02G10.5, strm-1, F54D1.6, uggt-1, tmc-2, pat-4, vglu-2, agxt-1, F13D11.4, nas-37, unc-53, mboa-1, inx-16, C14H10.3, hsd-3, F49E10.2, zipt-13, calu-1,
inx-15, eat-17, dep-1, F43B10.1, C14B9.2, unc-68, tba-4, dapk-1, nhx-9, bli-3, C38H2.2, T04B8.5, peb-1, lin-42, lipl-6, dpy-11, grd-2, myrf-1, cpt-4, nhl-1, osg-1, madd-2, Y39G8C.2, cyn-6, blmp-1,
inx-12, bus-4, F26A10.2, T10H10.2, tsp-14, let-268, srf-3, dnj-7, R03E9.2, acox-1.6
